positive regulation of calcium-dependent cell-cell adhesion
Dictyostelium discoideum, Gene Ontology annotations

Any process that activates or increases the frequency, rate or extent of calcium-dependent cell-cell adhesion.

Identifier: GO:0046587
Synonyms: up regulation of calcium-dependent cell-cell adhesion; up-regulation of calcium-dependent cell-cell adhesion; upregulation of calcium-dependent cell-cell adhesion
Parent terms: is a positive regulation of cell-cell adhesion; is a regulation of calcium-dependent cell-cell adhesion
Regulates: positively regulates calcium-dependent cell-cell adhesion
Aspect: biological process
Evidence codes: IMP mutant phenotype

Genes annotated directly (1):
- rasG (Ras GTPase): involved in, IMP (has input cadA) PMID:16622066
